GOBP_RESPONSE_TO_VITAMIN_E
Homo sapiens, MSigDB 2026.2.Hs, GO biological process

response to vitamin E

Exact source: GO:0033197

Members (8):
ALAD, BECN1, CAT, CCND1, COL1A1, GPX1, LEP, SRSF2
